Organism: Canis lupus familiaris
Source: Gene Ontology annotations
Aspect: biological process
Evidence codes: IEA electronic annotation

Genes annotated directly (2):
- PRKCB (protein kinase C beta): involved in, IEA
- INPP5K (inositol polyphosphate-5-phosphatase K): involved in, IEA

Further genes annotated to more specific terms (6):
PID1, CERS1, GSK3A, GRB10, LEP, APPL2

GO term: negative regulation of D-glucose transmembrane transport
Any process that decreases the frequency, rate or extent of glucose transport across a membrane. Glucose transport is the directed movement of the hexose monosaccharide glucose into, out of or within a cell, or between cells, by means of some agent such as a transporter or pore.
Identifier: GO:0010829
Synonyms: negative regulation of glucose transmembrane transport
Parent terms: is a regulation of D-glucose transmembrane transport; is a negative regulation of transmembrane transport
Regulates: negatively regulates D-glucose transmembrane transport
Child terms with annotated genes: negative regulation of D-glucose import across plasma membrane (6)
